Organism: Homo sapiens
Source: Enrichr library PheWeb 2019
Set type: genes mapped to variants associated with a trait
Resource: http://pheweb.sph.umich.edu/

Genes (28):
- KCTD12 (potassium channel tetramerization domain containing 12)
- KIF20B (kinesin family member 20B)
- LINC00692 (long independently transcribed non-coding RNA 692)
- XYLT1 (xylosyltransferase 1)
- MSR1 (macrophage scavenger receptor 1)
- TMEM108 (transmembrane protein 108)
- ARMS2 (age-related maculopathy susceptibility 2)
- DDX53 (DEAD-box helicase 53)
- PRKN (parkin RBR E3 ubiquitin protein ligase)
- MYH9 (myosin heavy chain 9)
- MGMT (O-6-methylguanine-DNA methyltransferase)
- CSMD3 (CUB and Sushi multiple domains 3)
- AL445989.1
- SRGAP3 (SLIT-ROBO Rho GTPase activating protein 3)
- NBEA (neurobeachin)
- RGS20 (regulator of G protein signaling 20)
- POU5F1B (POU class 5 homeobox 1B)
- LAMA2 (laminin subunit alpha 2)
- NTRK2 (neurotrophic receptor tyrosine kinase 2)
- ITGB2 (integrin subunit beta 2)
- ANKRD60 (ankyrin repeat domain 60)
- PRKCB (protein kinase C beta)
- FAM169A (family with sequence similarity 169 member A)
- DCC (DCC netrin 1 receptor)
- GFM2 (GTP dependent ribosome recycling factor mitochondrial GFM2)
- AC008271.1
- NMBR (neuromedin B receptor)
- HTRA1 (HtrA serine peptidase 1)

Gene set: Macular degeneration, wet
